GO term: raps-insc complex
Species: Drosophila melanogaster
Database: Gene Ontology annotations
Description: Protein complex required for the asymmetric division of neuroblasts in Drosophila. Coordinates asymmetric localization of cell fate determinants with orientation of the mitotic spindle resulting in different daughter cells upon division. Localizes at the apical cortex of the neuroblast: Raps maintains, but does not initiate, Insc apically, while Insc segregates Raps asymmetrically. Complex appears to be conserved in mammals (composed of INSC and GPSM1 or GPSM2).
Identifier: GO:1990499
Synonyms: partner of inscuteable-inscuteable complex; Rapsynoid-Inscuteable complex
Parent terms: is a protein-containing complex; part of apical cortex
Aspect: cellular component
Evidence codes: IDA direct assay

Genes annotated directly (2):
- insc (inscuteable): part of, IDA PMID:22171003
- pins (partner of inscuteable): part of, IDA PMID:22171003
